Organism: Homo sapiens
Source: Harmonizome dataset NURSA Protein Complexes
Set type: protein complex
Association: protein-protein complex associations by identification of protein in complex recovered using IP-MS
Measurement: protein complex by immuno-precipitation followed by mass spectrometry

Genes (97):
PRPF6 SMARCE1 CLCF1 SF3B2 HDAC1 HSP90AB1 TRIP13 SEPTIN9 SEPTIN10 HSPA9 CCT5 TPR NPM1 SMARCC2 HSPB1 RBP3 HAT1 TRIM28 NUMA1 FLG2 NDRG1 PRPF19 MAD1L1 MTREX LMNA
ACTL6A CCDC25 SRSF7 KIF5B PCBP2 TUBA1C ESR1 HNRNPK MTA3 EXOSC10 ATF1 SNRPA1 HSPA8 PARP1 RAVER1 ACTB SFPQ DDX39A EEF1G TUBB ALDH16A1 EEF1A1 CCAR2 EXOSC2 FEN1
SAP130 CTDSPL2 GALNT7 CCDC106 LRP5 DLST HSPA5 RUVBL2 API5 HSPA1A PCBP1 HCFC1 RAB37 EIF4A1 RBM25 RUVBL1 RBBP4 ZBED5 VIM FOXP1 DDX19B MATR3 TUBA4A TUBB4B AHNAK
DDX5 HNRNPU CSE1L SEPTIN7 RBBP5 PTBP3 H2BC3 GTF2I KMT5B ZSWIM8 SIN3A RHBDF2 SF3A1 SF3B3 SCN9A DCD HSPD1 KLC1 PCMT1 DSP TBL1XR1 UBC

Gene list: BL2746 (C1D)
